GO term: ATPase complex
Species: Bos taurus
Database: Gene Ontology annotations
Description: A protein complex which is capable of ATPase activity.
Identifier: GO:1904949
Parent terms: is a catalytic complex
Child terms with annotated genes: proton-transporting V-type ATPase complex (30); SWI/SNF superfamily-type complex (68)
Aspect: cellular component
Evidence codes: IBA biological aspect of ancestor; IEA electronic annotation

Genes annotated directly (2):
- UBXN2A (UBX domain protein 2A): part of, IBA
- NSFL1C (NSFL1 cofactor): part of, IBA

Genes annotated directly: part of, IEA (10):
- FAF1 (Fas associated factor 1)
- VCP (valosin containing protein)
- AFG2B (AFG2 AAA ATPase homolog B)
- AMFR (autocrine motility factor receptor)
- UBXN2B (UBX domain protein 2B)
- DERL1 (derlin 1)
- RBBP4 (RB binding protein 4, chromatin remodeling factor)
- PEX26 (peroxisomal biogenesis factor 26)
- AIRIM (AFG2 interacting ribosome maturation factor)
- BPTF (bromodomain PHD finger transcription factor)

Further genes annotated to more specific terms (96):
- ING3 (inhibitor of growth family member 3)
- ACTL6B (actin like 6B)
- MTA1 (metastasis associated 1)
- INO80C (INO80 complex subunit C)
- ATP6V0A4 (ATPase H+ transporting V0 subunit a4)
- RBBP7 (RB binding protein 7, chromatin remodeling factor)
- SMARCD3 (SWI/SNF related, matrix associated, actin dependent regulator of chromatin, subfamily d, member 3)
- ATP6V1B1 (ATPase H+ transporting V1 subunit B1)
- ATP6AP2 (ATPase H+ transporting accessory protein 2)
- ATP6V0A1 (ATPase H+ transporting V0 subunit a1)
- GATAD2A (GATA zinc finger domain containing 2A)
- CDK2AP2 (cyclin dependent kinase 2 associated protein 2)
- INO80E (INO80 complex subunit E)
- ATP6AP1 (ATPase H+ transporting accessory protein 1)
- G3MZB6
- HDAC1 (histone deacetylase 1)
- SMARCA5 (SWI/SNF related, matrix associated, actin dependent regulator of chromatin, subfamily a, member 5)
- UCHL5 (ubiquitin C-terminal hydrolase L5)
- CHD3 (chromodomain helicase DNA binding protein 3)
- YY1 (YY1 transcription factor)
- ATP6V1E1 (ATPase H+ transporting V1 subunit E1)
- ACTR5 (actin related protein 5)
- VMA22 (vacuolar ATPase assembly factor VMA22)
- CHD5 (chromodomain helicase DNA binding protein 5)
- SS18L1 (SS18L1 subunit of BAF chromatin remodeling complex)
- MBD3 (methyl-CpG binding domain protein 3)
- BAZ1B (bromodomain adjacent to zinc finger domain 1B)
- SMARCC1 (SWI/SNF related, matrix associated, actin dependent regulator of chromatin subfamily c member 1)
- DEK (DEK proto-oncogene)
- SMARCD2 (SWI/SNF related, matrix associated, actin dependent regulator of chromatin, subfamily d, member 2)
- ARID1B (AT-rich interaction domain 1B)
- LUZP1 (leucine zipper protein 1)
- SPAAR (small regulatory polypeptide of amino acid response)
- SS18 (SS18 subunit of BAF chromatin remodeling complex)
- ATP6V1A (ATPase H+ transporting V1 subunit A)
- BCL7A (BAF chromatin remodeling complex subunit BCL7A)
- HDAC2 (histone deacetylase 2)
- KAT5 (lysine acetyltransferase 5)
- PHF10 (PHD finger protein 10)
- ATP6V0A2 (ATPase H+ transporting V0 subunit a2)
- ATP6V1G2 (ATPase H+ transporting V1 subunit G2)
- TCIRG1 (T cell immune regulator 1, ATPase H+ transporting V0 subunit a3)
- PBRM1 (polybromo 1)
- NFRKB (nuclear factor related to kappaB binding protein)
- ATP6V1C1 (ATPase H+ transporting V1 subunit C1)
- ZNHIT1 (zinc finger HIT-type containing 1)
- HMGXB4 (HMG-box containing 4)
- BICRA (BRD4 interacting chromatin remodeling complex associated protein)
- ERCC6 (ERCC excision repair 6, chromatin remodeling factor)
- RSF1 (remodeling and spacing factor 1)
- INO80B (INO80 complex subunit B)
- SMARCD1 (SWI/SNF related, matrix associated, actin dependent regulator of chromatin, subfamily d, member 1)
- MBD2 (methyl-CpG binding domain protein 2)
- BCL11B (BCL11 transcription factor B)
- SMARCA2 (SWI/SNF related, matrix associated, actin dependent regulator of chromatin, subfamily a, member 2)
- CECR2 (CECR2 histone acetyl-lysine reader)
- DDX21 (DExD-box helicase 21)
- ATP6V0E2 (ATPase H+ transporting V0 subunit e2)
- BACC1 (BPTF associated chromatin complex component 1)
- LOC101905465 (V-type proton ATPase subunit e 1-like)
- CHD4 (chromodomain helicase DNA binding protein 4)
- SMARCC2 (SWI/SNF related, matrix associated, actin dependent regulator of chromatin subfamily c member 2)
- SMARCA4 (SWI/SNF related, matrix associated, actin dependent regulator of chromatin, subfamily a, member 4)
- ARID1A (AT-rich interaction domain 1A)
- ATP6V1F (ATPase H+ transporting V1 subunit F)
- ATP6V1G3 (ATPase H+ transporting V1 subunit G3)
- RNASEK (ribonuclease K)
- INO80 (INO80 complex ATPase subunit)
- RUVBL1 (RuvB like AAA ATPase 1)
- ATP6V0C (ATPase H+ transporting V0 subunit c)
- CFDP1 (chromatin remodeling protein CFDP1)
- ACTL6A (actin like 6A)
- SMARCA1 (SWI/SNF related, matrix associated, actin dependent regulator of chromatin, subfamily a, member 1)
- TFPT (TCF3 fusion partner)
- RUVBL2 (RuvB like AAA ATPase 2)
- BCL11A (BCL11 transcription factor A)
- ATP6V0D2 (ATPase H+ transporting V0 subunit d2)
- VPS72 (vacuolar protein sorting 72 homolog)
- BICRAL (BICRA like chromatin remodeling complex associated protein)
- ATP6V0B (ATPase H+ transporting V0 subunit b)
- POLE3 (DNA polymerase epsilon 3, accessory subunit)
- ACTR8 (actin related protein 8)
- MTA3 (metastasis associated 1 family member 3)
- SRCAP (Snf2 related CREBBP activator protein)
- ATP6V1D (ATPase H+ transporting V1 subunit D)
- ATP6V1H (ATPase H+ transporting V1 subunit H)
- SMARCB1 (SWI/SNF related, matrix associated, actin dependent regulator of chromatin, subfamily b, member 1)
- ATP6V1B2 (ATPase H+ transporting V1 subunit B2)
- BCL7B (BAF chromatin remodeling complex subunit BCL7B)
- ATP6V0E1 (ATPase H+ transporting V0 subunit e1)
- ATP6V1G1 (ATPase H+ transporting V1 subunit G1)
- BCL7C (BAF chromatin remodeling complex subunit BCL7C)
- ATP6V1C2 (ATPase H+ transporting V1 subunit C2)
- MCRS1 (microspherule protein 1)
- ATP6V1E2 (ATPase H+ transporting V1 subunit E2)
- ATP6V0D1 (ATPase H+ transporting V0 subunit d1)
